hyperinsulinism due to short chain 3-hydroxylacyl-CoA dehydrogenase deficiency
Homo sapiens, GenCC gene-disease validity submissions

Identifier: MONDO:0009278

Genes (1):
- HADH (hydroxyacyl-CoA dehydrogenase): definitive (autosomal recessive, ClinGen) PMID:11489939 PMID:15870679; supportive (autosomal recessive, Orphanet)
